Set: MP:0004543 abnormal sperm physiology
Species: Mus musculus
Database: Enrichr library MGI Mammalian Phenotype 2017
Set type: genes associated with a phenotype

Genes (38):
Slc2a8, B4galt1, Best1, Plcd4, Tekt4, Nectin2, Ly6k, Catsper1, Tdrd12, Baz1a, Lrp8, Calr3, Cftr, Kcnu1, Taldo1, Slc26a8, Atp1a4, Fasl, Foxi1, Pcsk4, Pla2g3, Prss21, Ldhc, Ppp1cc, Semg1,
Crisp1, Dkkl1, Ros1, Fshr, Atp2b4, Rsph1, Septin4, Aqp7, Tex101, Gpx4, Cst3, Lhcgr, Spam1
